Organism: Homo sapiens
Source: Gene Ontology annotations
Aspect: biological process
Evidence codes: IEA electronic annotation; ISS sequence or structural similarity; TAS traceable author statement

Genes annotated directly (4):
- ASAH2 (N-acylsphingosine amidohydrolase 2): involved in, ISS
- ENPP7 (ectonucleotide pyrophosphatase/phosphodiesterase 7): involved in, ISS; IEA
- PNLIP (pancreatic lipase): involved in, TAS
- PNLIPRP2 (pancreatic lipase related protein 2 (gene/pseudogene)): involved in, TAS

Further genes annotated to more specific terms (10):
- ABCG5 (ATP binding cassette subfamily G member 5)
- ABCG8 (ATP binding cassette subfamily G member 8)
- AKR1C1 (aldo-keto reductase family 1 member C1)
- CD36 (CD36 molecule (CD36 blood group))
- CEL (carboxyl ester lipase)
- LDLR (low density lipoprotein receptor)
- LIMA1 (LIM domain and actin binding 1)
- NPC1 (NPC intracellular cholesterol transporter 1)
- NPC1L1 (NPC1 like intracellular cholesterol transporter 1)
- SOAT2 (sterol O-acyltransferase 2)

GO term: lipid digestion
The whole of the physical, chemical, and biochemical processes carried out by living organisms to break down ingested lipids into components that may be easily absorbed and directed into metabolism.
Identifier: GO:0044241
Parent terms: is a digestion
Child terms with annotated genes: intestinal cholesterol absorption (10)
